Gene list: Purine salvage
Species: Homo sapiens
Database: Harmonizome dataset Reactome Pathways 2014
Description: Any process that generates a purine-containing compound, any nucleobase, nucleoside, nucleotide or nucleic acid that contains a purine base, from derivatives of them without de novo synthesis. (Gene Ontology, GO_0043101)
Link: http://www.reactome.org/PathwayBrowser/#/R-HSA-74217
Set type: pathway

Genes (13):
ADK, AMPD3, AMPD1, DCK, DGUOK, MAPDA, AMPD2, GMPR, APRT, PNP, GMPR2, HPRT1, ADA
